Gene list: PMC4731966-13195 2015 167 MOESM9 ESM.xlsx-GSE36980 up-Unnamed 3
Species: Homo sapiens
Database: Enrichr library Rummagene signatures
Study: PMC4731966, GSE36980
Set type: gene sets mined from supplementary tables of open-access papers
Resource: https://rummagene.com/

Labelled up (44):
- ARRDC4 (arrestin domain containing 4)
- ANGPT1 (angiopoietin 1)
- PHYHD1 (phytanoyl-CoA dioxygenase domain containing 1)
- FLNC (filamin C)
- ANXA1 (annexin A1)
- SYTL4 (synaptotagmin like 4)
- EFHB (EF-hand domain family member B)
- FAM81B (family with sequence similarity 81 member B)
- VCAM1 (vascular cell adhesion molecule 1)
- SFRP4 (secreted frizzled related protein 4)
- DDR2 (discoidin domain receptor tyrosine kinase 2)
- C4B_2 (complement component 4B (Chido/Rodgers blood group), copy 2)
- EMP1 (epithelial membrane protein 1)
- ID3 (inhibitor of DNA binding 3)
- TJP2 (tight junction protein 2)
- CD38 (CD38 molecule)
- C4A (complement C4A (Chido/Rodgers blood group))
- ST6GALNAC2 (ST6 N-acetylgalactosaminide alpha-2,6-sialyltransferase 2)
- ART3 (ADP-ribosyltransferase 3 (inactive))
- ADAM28 (ADAM metallopeptidase domain 28)
- AHNAK (AHNAK nucleoprotein)
- ITGA2 (integrin subunit alpha 2)
- C4B (complement C4B (Chido/Rodgers blood group))
- POSTN (periostin)
- AEBP1 (AE binding protein 1)
- GJA1 (gap junction protein alpha 1)
- TTN (titin)
- AZGP1 (alpha-2-glycoprotein 1, zinc-binding)
- TXNIP (thioredoxin interacting protein)
- SSPN (sarcospan)
- ITGB4 (integrin subunit beta 4)
- RND2 (Rho family GTPase 2)
- HSPB8 (heat shock protein family B (small) member 8)
- GABRE (gamma-aminobutyric acid type A receptor subunit epsilon)
- SRPX (sushi repeat containing protein X-linked)
- ANTXR1 (ANTXR cell adhesion molecule 1)
- GMPR (guanosine monophosphate reductase)
- RPE65 (retinoid isomerohydrolase RPE65)
- SLC14A1 (solute carrier family 14 member 1 (Kidd blood group))
- CP (ceruloplasmin)
- WDR49 (WD repeat domain 49)
- CD44 (CD44 molecule (IN blood group))
- WWTR1 (WW domain containing transcription regulator 1)
- PRRX1 (paired related homeobox 1)
